Transcription factor: ZNF865 (zinc finger protein 865)
Species: Homo sapiens
Database: ChEA3 tissue library, ovary
Content: genes co-expressed with the factor in samples of this tissue

Co-expressed genes (300):
ZSWIM8 BSN MRPL43 INSM1 FBXO31 RPUSD1 TMEM278 SBK3 CTD-2571E19.3 SLC22A17 KLK12 MEAK7 RP11-481K16.2 AC010240.3 RP11-399K21.5 CCR12P HNRNPA1P58 OR6L2P OR7E126P MUC20P1 CALY UCN3 RP11-1042B17.1 ATP2C2 UQCRHP1
KLRC3 AC104297.1 AGFG2 ASIC4 CALCA NAT14 TMEM31 GPR142 AC114755.3 TMEM210 KB-1410C5.1 FEV RP4-785G19.2 KRT8P30 FGFR3P5 CRYBA2 SIGLEC17P TEKT5 ASCL1 TEX13C CELF3 CDON OR52Y1P SPTBN5 BCRP1
ATP6V0CP3 KRTAP2-4 LY6G5C ATP7A RP11-67H24.1 CCDC12 C2CD4B SERPINA9 UNC93B1 C2CD4A GOLGA8T FBXL20 CNGB1 ADRB1 STX1A TNK2 OR2A25 IHH DMWD OR7E91P CCDC144NL RP1-203C2.2 RBMXP2 DDX53 TMEM184A
RP11-95P9.1 KBTBD11-OT1 BANP RP11-313I2.13 MUC13 ZDHHC14 OR51F3P RP11-583F24.6 AC243687.1 EMC9 NCKAP5L NRXN1 LRRC74B CDH17 KRT40 OCIAD1 KCNH6 CBFA2T3 ANO9 RP11-312B18.1 SGSM1 ARHGEF16 TRPV3 MRGPRE ADSS1
CEACAM5 EEIG1 BCRP3 D2HGDH CD180 PBLD ADCY4 ARID1A SGSH NECTIN4 RAD9A PLA2G4F RP11-322L17.1 RP11-589F5.4 OR7E157P AP3M2 RP1-99E18.2 RP1-283E3.4 CFAP100 C14orf93 RNH1 IGF2BP1 ANKRD13D SIGLEC20P RP11-368M16.5
MATCAP1 PPP1R12C FBRS TBCD CPLX2 SLC35D3 PHYKPL HDAC10 PICK1 MZF1 RP11-722G7.1 GRK2 LRP5 KMT2D KIF1A BAIAP3 CBFA2T2 BAHCC1 JAKMIP3 RP11-98J23.1 GJD3 RBM14-RBM4 LRRC24 BOLA2P1 STX7
HERC2P5 SMIM5 HECA RP11-160N1.8 ATP2A3 ACAP3 NDUFB2P1 MRPL53 TMEM130 VPS37C EXD3 PRPH2 SUMO2P6 LRP5L OPRL1 DMPK RP11-532F6.2 INF2 C1QL2 EXO5 NOTCH1 MRGPRG HDHD5 TMEM39B AC127070.1
GGA1 ZBTB46 SETD1B VPS18 GRIN2D WNT9B NEURL4 RPTOR PPP1R37 GGT1 FSCN2 AC141586.5 CAPN10 TXNDC2 TMEM127 PRKCZ ICOSLG SPOPL HERC2P8 GPR152 MGAT3 KIF3B FZR1 VEGFB CXXC1
OR7E25P TYMP RP11-1023L17.2 CNKSR1 ANKRD11 ZNF71 TLR9 TMPRSS13 GAA HTR5A TP73 RP11-941H19.2 TRIM46 NLGN3 IFT140 FUT7 DRD4 TNFRSF25 FAM47A RNPEPL1 SPTBN2 MRNIP CLDN20 SCAMP4 SYTL1
AC087499.7 PKN1 SBK2 PLEKHG5 PIP5K1C MAN1B1 TBC1D22A LLGL2 JAG2 ULK1 ZIC1 ARVCF NKX1-2 NOVA2 HOXB7 CTBP1 DHX37 PGGHG TBC1D10C GPR137 GNPTG TSPEAR RPL29P32 WFS1 METTL21AP1
OBSCN SCGN TAF1C KMT2B ERICH1 SRSF1P1 RAI1 NCOR2 CBX4 UQCRHP4 MIB2 PLXNA1 SLC1A5 GS1-388B5.5 ELMO3 FBLN2 LRFN3 CICP14 SSC5D ZNF362 TTYH3 TIGIT EHMT1 PARN SPATA12
FAM86MP KIAA2013 ENTPD8 DENND4B WRAP73 RASGRP2 FAM170B BACC1 MTNR1B RP11-223J15.2 ECEL1P3 SLC25A24P2 SLC12A7 RARRES2P7 PPM1F RIMBP2 XKR6 FTH1P14 B3GNT6 CMIP HMX2 PLCH2 HSPA2 CTDSP1 ENGASE
